Organism: Homo sapiens
Source: Rat Genome Database Pathway Ontology annotations
Evidence codes: EXP inferred from experiment

Genes annotated directly: EXP from SMPDB (34):
SCNN1B, SLC12A1, SLC14A2, ATP1A2, SLC7A7, NR3C2, SLC7A6, SLC6A20, SLC3A2, SLC7A5, SCNN1D, SLC3A1, SCNN1G, SLC7A9, ATP1B4, ATP1B3, ATP1A3, AQP1, SLC7A8, AQP3, SLC12A6, FXYD2, ATP1B1, ATP1A4, SLC1A1,
ATP1B2, SCNN1A, ATP1A1, CLCNKA, SLC38A4, AQP2, SLC12A3, SLC22A2, SLC22A6

Pathway: hydroflumethiazide pharmacodynamics pathway
The pathway of hydroflumethiazide-target interaction and of the biochemical or physiological responses to drug. The drug reduces sodium reabsorption in the distal convoluted tubule of kidney nephron. Genetic variations can cause differences in the response of the organism to the drug.
Identifier: PW:0002379
Parent terms: is a hydroflumethiazide drug pathway
